microRNA set: CUCUACA
Species: Homo sapiens
Database: miEAA, miRBase Seed family mature

microRNAs (2):
- hsa-miR-519a-2-5p
- hsa-miR-520b-5p
